Organism: Homo sapiens
Source: miEAA, NPInter mature

microRNAs (12):
- hsa-miR-136-3p
- hsa-miR-22-3p
- hsa-miR-25-3p
- hsa-miR-331-3p
- hsa-miR-33a-3p
- hsa-miR-33b-3p
- hsa-miR-363-5p
- hsa-miR-367-3p
- hsa-miR-382-5p
- hsa-miR-9-5p
- hsa-miR-92a-1-5p
- hsa-miR-92b-3p

microRNA set: C10orf88
